# Regulation of RAC1 activity

Organism: Homo sapiens
Source: Harmonizome dataset PID Pathways
Set type: pathway
Association: protein-pathway associations from curated pathways
Measurement: association by literature curation

Genes (38):
TIAM2, ELMO1, CHN1, DOCK1, PREX1, ABI1, SPATA13, CHN2, NGEF, ARHGAP17, RAP1GDS1, TIAM1, ARHGEF25, VAV2, ARHGAP1, MCF2, ARHGAP9, ARHGEF7, DOCK6, RACGAP1, RAC1, KALRN, RASGRF1, TRIO, ABR,
VAV3, EPS8, DEF6, SOS1, ARHGEF2, DOCK2, ARHGEF6, BCR, ARHGDIA, PREX2, RASGRF2, RALBP1, VAV1

Link: http://public.ndexbio.org/#/network/351aacd6-6195-11e5-8ac5-06603eb7f303
